Kinase: STYK1 (STY kinase 1)
Organism: Homo sapiens
Source: KEA3, BioGRID 2021 library
Content: binding partners from BioGRID

Interacting proteins (11):
ATG14, BECN1, DUXAP9, ERBB2, HSP90AA1, NRBF2, PIK3C3, PIK3R4, RACK1, STYK1, ULK1
